Phenotype: Notch signaling involved in heart development
Species: Danio rerio
Database: ZFIN single-gene phenotypes, by affected structure or process
Description: The series of molecular signals initiated by binding of an extracellular ligand to a Notch receptor on the surface of the target cell and contributing to the progression of the heart over time.
Identifier: GO:0061314
Synonyms: Notch signalling involved in heart development
Parent terms: is a Notch signaling pathway; is a cell surface receptor signaling pathway involved in heart development
Aspect: biological process

Genes whose perturbation gives this phenotype (2):
- notch1b (notch receptor 1b): (decreased occurrence) um14Tg; vc6Tg + MO2-notch1b ZDB-PUB-151204-10
- tnnt2a (troponin T type 2a (cardiac)): (decreased occurrence) tnnt2a<b109/b109> ZDB-PUB-151204-10; (decreased occurrence) um14Tg; vc6Tg + MO1-tnnt2a ZDB-PUB-151204-10
